Organism: Homo sapiens
Source: TransmiR v3, ChIP-seq

Level 1: binding at a predicted promoter (229):
hsa-mir-101-2 hsa-mir-10392 hsa-mir-10395 hsa-mir-10396a hsa-mir-10396b hsa-mir-103a-1 hsa-mir-103b-1 hsa-mir-10401 hsa-mir-10523 hsa-mir-11401 hsa-mir-1184-1 hsa-mir-1199 hsa-mir-12114 hsa-mir-12130 hsa-mir-12136 hsa-mir-1229 hsa-mir-122b hsa-mir-1233-2 hsa-mir-1234 hsa-mir-1238 hsa-mir-1244-1 hsa-mir-1248 hsa-mir-126 hsa-mir-1262 hsa-mir-1271
hsa-mir-128-1 hsa-mir-129-2 hsa-mir-1293 hsa-mir-1302-10 hsa-mir-1302-3 hsa-mir-1303 hsa-mir-130b hsa-mir-1469 hsa-mir-146a hsa-mir-146b hsa-mir-1471 hsa-mir-153-2 hsa-mir-1538 hsa-mir-15a hsa-mir-16-1 hsa-mir-183 hsa-mir-185 hsa-mir-191 hsa-mir-1915 hsa-mir-192 hsa-mir-194-2 hsa-mir-195 hsa-mir-196a-1 hsa-mir-200a hsa-mir-200b
hsa-mir-21 hsa-mir-224 hsa-mir-2392 hsa-mir-23a hsa-mir-24-2 hsa-mir-2467 hsa-mir-26a-1 hsa-mir-27a hsa-mir-301b hsa-mir-3065 hsa-mir-3121 hsa-mir-3122 hsa-mir-3135a hsa-mir-3137 hsa-mir-3142 hsa-mir-3143 hsa-mir-3159 hsa-mir-3160-1 hsa-mir-3180-4 hsa-mir-3183 hsa-mir-3184 hsa-mir-3190 hsa-mir-3193 hsa-mir-320e hsa-mir-326
hsa-mir-330 hsa-mir-335 hsa-mir-33a hsa-mir-34a hsa-mir-3529 hsa-mir-3605 hsa-mir-3613 hsa-mir-3648-1 hsa-mir-3648-2 hsa-mir-3649 hsa-mir-3659 hsa-mir-3675 hsa-mir-3678 hsa-mir-3680-1 hsa-mir-3680-2 hsa-mir-3714 hsa-mir-371b hsa-mir-3925 hsa-mir-3939 hsa-mir-3940 hsa-mir-425 hsa-mir-4280 hsa-mir-429 hsa-mir-4304 hsa-mir-4425
hsa-mir-4437 hsa-mir-4440 hsa-mir-4441 hsa-mir-4444-1 hsa-mir-4462 hsa-mir-4477a hsa-mir-4492 hsa-mir-4503 hsa-mir-4509-1 hsa-mir-4509-2 hsa-mir-4509-3 hsa-mir-4514 hsa-mir-4517 hsa-mir-452 hsa-mir-4521 hsa-mir-4530 hsa-mir-4531 hsa-mir-455 hsa-mir-4638 hsa-mir-4641 hsa-mir-4644 hsa-mir-4656 hsa-mir-4669 hsa-mir-4672 hsa-mir-4726
hsa-mir-4734 hsa-mir-4738 hsa-mir-4746 hsa-mir-4756 hsa-mir-4758 hsa-mir-4779 hsa-mir-4793 hsa-mir-4796 hsa-mir-497 hsa-mir-5002 hsa-mir-5010 hsa-mir-5087 hsa-mir-5093 hsa-mir-5192 hsa-mir-5194 hsa-mir-548aq hsa-mir-548at hsa-mir-553 hsa-mir-555 hsa-mir-5581 hsa-mir-5584 hsa-mir-564 hsa-mir-568 hsa-mir-5690 hsa-mir-5692b
hsa-mir-5707 hsa-mir-5787 hsa-mir-590 hsa-mir-595 hsa-mir-597 hsa-mir-6073 hsa-mir-6077 hsa-mir-6083 hsa-mir-6084 hsa-mir-6129 hsa-mir-626 hsa-mir-636 hsa-mir-639 hsa-mir-640 hsa-mir-641 hsa-mir-6504 hsa-mir-6508 hsa-mir-6509 hsa-mir-651 hsa-mir-659 hsa-mir-661 hsa-mir-663a hsa-mir-670 hsa-mir-6716 hsa-mir-6719
hsa-mir-6724-1 hsa-mir-6724-2 hsa-mir-6724-3 hsa-mir-6724-4 hsa-mir-6730 hsa-mir-6731 hsa-mir-6755 hsa-mir-6759 hsa-mir-6772 hsa-mir-6773 hsa-mir-6782 hsa-mir-6784 hsa-mir-6787 hsa-mir-6799 hsa-mir-6800 hsa-mir-6806 hsa-mir-6826 hsa-mir-6831 hsa-mir-6832 hsa-mir-6835 hsa-mir-6837 hsa-mir-6843 hsa-mir-6845 hsa-mir-6846 hsa-mir-6848
hsa-mir-6849 hsa-mir-6859-2 hsa-mir-6872 hsa-mir-6886 hsa-mir-6891 hsa-mir-7-3 hsa-mir-7109 hsa-mir-711 hsa-mir-7114 hsa-mir-7155 hsa-mir-7845 hsa-mir-7854 hsa-mir-7855 hsa-mir-7856 hsa-mir-802 hsa-mir-8063 hsa-mir-8075 hsa-mir-8078 hsa-mir-885 hsa-mir-9-3 hsa-mir-939 hsa-mir-941-1 hsa-mir-941-2 hsa-mir-941-3 hsa-mir-941-4
hsa-mir-941-5 hsa-mir-96 hsa-mir-9851 hsa-mir-9898

Level 2: binding at a promoter supported by high-throughput data (120):
hsa-mir-6878, hsa-mir-4706, hsa-mir-3912, hsa-mir-30e, hsa-mir-32, hsa-mir-3944, hsa-mir-548l, hsa-mir-8072, hsa-mir-6803, hsa-mir-4781, hsa-mir-4655, hsa-mir-6859-3, hsa-mir-6802, hsa-mir-5572, hsa-mir-6516, hsa-mir-4485, hsa-mir-6764, hsa-mir-6797, hsa-mir-6882, hsa-mir-6775, hsa-mir-6793, hsa-mir-6798, hsa-mir-3666, hsa-mir-6783, hsa-mir-1285-1,
hsa-mir-4523, hsa-mir-933, hsa-mir-2355, hsa-mir-6857, hsa-mir-1257, hsa-mir-4461, hsa-mir-4258, hsa-mir-609, hsa-mir-5094, hsa-mir-1914, hsa-mir-6801, hsa-mir-486-1, hsa-mir-4771-2, hsa-mir-30b, hsa-mir-3136, hsa-mir-6125, hsa-mir-548p, hsa-mir-98, hsa-mir-1255b-2, hsa-mir-499a, hsa-mir-6786, hsa-mir-4512, hsa-mir-4470, hsa-mir-6780b, hsa-mir-3115,
hsa-mir-30d, hsa-mir-4646, hsa-mir-4519, hsa-mir-3611, hsa-mir-658, hsa-mir-23c, hsa-mir-937, hsa-mir-1277, hsa-mir-3146, hsa-mir-550b-2, hsa-mir-638, hsa-mir-6804, hsa-mir-6747, hsa-mir-4326, hsa-mir-324, hsa-mir-5697, hsa-mir-5009, hsa-mir-6873, hsa-mir-5091, hsa-mir-548aw, hsa-mir-3165, hsa-mir-4690, hsa-mir-4515, hsa-mir-548b, hsa-mir-4324,
hsa-mir-7111, hsa-mir-15b, hsa-mir-4642, hsa-mir-16-2, hsa-mir-3130-2, hsa-mir-4753, hsa-mir-6874, hsa-mir-4748, hsa-mir-3667, hsa-mir-423, hsa-mir-1306, hsa-mir-30c-1, hsa-mir-6805, hsa-mir-4438, hsa-mir-3618, hsa-mir-5706, hsa-mir-3662, hsa-mir-6766, hsa-mir-1908, hsa-let-7f-2, hsa-mir-629, hsa-mir-3652, hsa-mir-1236, hsa-mir-580, hsa-mir-4482,
hsa-mir-196b, hsa-mir-6511b-2, hsa-mir-1288, hsa-mir-7-1, hsa-mir-1278, hsa-mir-1304, hsa-mir-4727, hsa-mir-6834, hsa-mir-122, hsa-mir-1282, hsa-mir-647, hsa-mir-6776, hsa-mir-6070, hsa-mir-3144, hsa-mir-3607, hsa-mir-4750, hsa-mir-6758, hsa-mir-7850, hsa-mir-3614, hsa-mir-4741

Transcription factor: ZBTB33 (zinc finger and BTB domain containing 33)
